Organism: Homo sapiens
Source: Enrichr library Rare Diseases AutoRIF ARCHS4 Predictions
Set type: genes associated with a disease
Resource: https://amp.pharm.mssm.edu/geneshot/

Genes (200):
ABCD1, ACP2, ACSL1, ACSM5, ADAM8, ADORA2A, AMPD3, ANXA11, AP5B1, AP5Z1, APOBR, APOC1, AQP9, ARAP1, ARHGAP27, ARHGEF10L, ARHGEF11, ARRB2, ARSA, BCL3, C1QA, C1QC, C1RL, C2, C3AR1,
C5AR1, C8A, C8B, CAPG, CCR1, CCR5, CCRL2, CD14, CD163, CD274, CD4, CD68, CEBPB, CFB, CHMP4B, CPB2, CREG1, CSF1R, CTDSP1, CTSB, CTSD, CTSH, CTSS, CTSZ, CXCL16,
CYBA, CYP27A1, CYP2C9, CYTH4, DHX58, EFHD2, EHBP1L1, EHD1, ELF4, ELL, EMILIN2, FCER1G, FCGRT, FLVCR2, FMNL1, FOSL2, FURIN, GAA, GAK, GBP2, GLYCTK, GMIP, GNAI2, GPR84, GRAMD1A,
GRINA, GRN, HCK, HELZ2, HK3, HLA-A, ICAM1, IFI30, IFNGR2, IL10RA, IL13RA1, IL1RN, IL6R, ITGAX, ITIH1, ITIH4, KCNQ1, LAMP1, LAP3, LAPTM5, LGALS9, LILRA6, LILRB1, LILRB2, LILRB3,
LILRB4, LILRB5, LITAF, LRG1, LRP10, MAN2B1, MAP3K11, MAPKAPK2, MAT1A, METRNL, MGAT1, MMP19, MOB3C, MVP, MYO9B, NADK, NCF2, NFKB1, NFKB2, NINJ1, NOD2, NPL, NR1H3, NUCB1, OGFR,
OSCAR, PARP10, PARP12, PFKFB3, PIK3AP1, PIK3R5, PILRA, PIM3, PLAUR, PLEKHM2, PLEKHO2, PLG, PPM1M, PPP1R18, PRKCD, PSAP, PTAFR, RAB20, RAB5C, RAB7B, RAPGEF1, RELB, RHOG, RNF19B, RP5-966M1.6,
RPS6KA1, RXRA, SBNO2, SDS, SECTM1, SH3BP1, SIGLEC1, SIGLEC9, SIRPA, SLC15A3, SLC22A1, SLC2A6, SLC43A2, SLC66A2, SLCO2B1, SOCS3, SPHK1, SPI1, SPSB1, SQOR, SRC, STAB1, STAT6, STK40, STX11,
STXBP2, SUN2, TAP1, TCIRG1, TGFB1, THEMIS2, TICAM1, TLR2, TMBIM1, TMEM127, TNFAIP2, TNFRSF14, TNFRSF1A, TNFRSF1B, TNIP1, TOM1, TRAF1, TRIM25, TYMP, TYROBP, UNC93B1, USF2, VASP, VSIG4, ZC3H12A

Gene set: Tuberculous meningitis
